GOBP_REGULATION_OF_PHOSPHORYLATION
Homo sapiens, MSigDB 2026.2.Hs, GO biological process

regulation of phosphorylation

Exact source: GO:0042325

Members (409):
ABI1, ACP4, ACVR2A, ADARB1, ADCY8, ADCYAP1, ADIPOQ, AGAP2, AGT, AIDA, AKT1, AKT1S1, AKTIP, ALS2, ANG, ANGPT1, ANGPT4, ANKLE2, APC, ARAF, AREG, ARL2BP, ARRB1, ATG14, BANK1,
BARD1, BCCIP, BLM, BMP2, BMP4, BRAF, BRAT1, C3, C9orf72, CACTIN, CACUL1, CADM4, CALCA, CAMKK2, CARD10, CARD14, CASS4, CCDC88A, CCNE2, CCNG1, CCNK, CCNT1, CCNT2, CCNY, CD300A,
CD80, CDC25A, CDC25C, CDC37, CDC6, CDK12, CDK5R1, CDK5R2, CDK5RAP1, CDK5RAP3, CDKN1A, CDKN1B, CDKN2A, CDKN3, CEACAM1, CEP43, CEP85, CHMP6, CHP1, CHRNA7, CIB1, CIMAP3, CLIP3, CNKSR3, CNOT7,
CNOT9, CNTF, COPS8, CORO1C, CREBL2, CRIPTO, CSF1R, CSPG4, CTF1, DAPK1, DBNDD2, DDR2, DDRGK1, DEFB114, DEPTOR, DHX34, DIPK2A, DIRAS3, DMTN, DNAJA1, DNAJC3, DOK7, DSCAM, DSTYK, DUSP7,
DYNAP, DYNLL1, ECT2, EEF1A2, EGF, EGFR, ELANE, EMP2, EPHA7, ERBB2, ERBB4, ERCC6, EREG, ERRFI1, ETAA1, EZH2, FAM20A, FAXDC2, FBH1, FBLN1, FER, FGF1, FGF10, FGF18, FGF19,
FGF2, FGF7, FGFR1, FGFR3, FGR, FIRRM, FKBP8, FLT1, FLT3, FLT4, FN1, FZD7, GADD45A, GAS6, GCKR, GLMN, GPER1, GPRC5A, GRB10, GSKIP, GTF2H1, HDAC3, HERC5, HES1, HGS,
HIPK3, HMGA2, HNRNPU, HSPB1, IBTK, IFNG, IFNL1, IFT54, IGF1, IGFBP3, IL10, IL10RA, IL10RB, IL11, IL12A, IL13, IL13RA1, IL15, IL18, IL20, IL21, IL2RG, IL31RA, IL34, IL4,
IL4R, IL6, IL7, IL7R, INCA1, INHA, INHBA, INSM1, IP6K2, IRAK1, IRAK2, IRAK4, IRGM, ITGB1BP1, ITGB2, ITLN1, JAK2, JTB, KCTD20, KDM4D, KDR, KIF14, KIT, KLHL31, KSR1,
LACRT, LAT, LATS1, LATS2, LCP2, LDB1, LDB2, LEP, LIF, LILRA5, LIMCH1, LMO4, LTA, LTB, LTBR, LYN, MAD2L2, MAP2K1, MAP2K2, MAP2K3, MAP3K4, MAP3K7, MAPK1, MAPK8IP1, MCM7,
MIDN, MIF, MMD, MMD2, MMP9, MOB1B, MRNIP, MST1, MST1R, MT3, MTOR, MUSK, MYCNOS, MYD88, MYDGF, NDUFS4, NEDD9, NEK10, NEK7, NHERF1, NIBAN1, NLRP2B, NOLC1, NOP53, NPPA,
NPRL2, NPTN, NRG1, NRP1, NSD1, ODAM, OSM, PAQR3, PARD3, PARP14, PARP9, PDCD10, PDCD4, PDCL3, PDGFB, PDGFRB, PELI2, PGR, PHIP, PIBF1, PIK3CA, PIK3CG, PIK3R5, PIK3R6, PILRB,
PIN1, PKIA, PKMYT1, PLAUR, PLXNB2, PPIA, PPM1E, PPP1R15B, PRDX3, PRKAR1A, PRKAR1B, PRKAR2A, PRKAR2B, PRKDC, PRKN, PRLR, PROM2, PRR5L, PSMD10, PTEN, PTK2B, PTK6, PTPN1, PTPN13, PTPN2,
PTPN22, PTPRC, PTPRJ, PYCARD, RAC1, RACK1, RAD17, RAF1, RALBP1, RAP1A, RAP2B, RAP2C, RAPGEF2, RARRES2, RASGRP1, RASSF2, RB1, RBL1, RBL2, RGS14, RHOA, RIPK1, RIPK3, RPS6KB1, RSPO1,
RTRAF, S100A12, SAMSN1, SASH1, SDCBP, SEMA4D, SERTAD1, SESN2, SFN, SFRP1, SFRP2, SIRT1, SIRT2, SLIT2, SMG8, SNX6, SNX9, SOCS4, SOCS5, SPRY2, SRCIN1, STAT2, STK11, STK38, STK4,
STOX1, STRADA, STRADB, SYAP1, TAB2, TAF7, TAOK3, TARBP2, TARDBP, TBX1, TENM1, TFAP4, THBS1, THPO, THY1, TIGAR, TLR3, TLR6, TMIGD1, TNFRSF10A, TNFRSF10B, TNFRSF18, TNFRSF1A, TNFRSF1B, TNFSF15,
TNFSF18, TNK2, TOM1L1, TPD52L1, TPX2, TRAF2, TRAF4, TRIB1, TRIB2, TRIB3, TRIM6, TSG101, TSPYL2, TTC36, UBE2K, UNC119, UVRAG, VEGFA, VEGFB, VPS25, WDFY2, WEE2, WNK3, WNT5A, XBP1,
YWHAG, ZBED3, ZC3H12A, ZFP91, ZFYVE28, ZGPAT, ZNF16, ZNF268, ZNF622
